Organism: Drosophila melanogaster
Source: Gene Ontology annotations
Aspect: molecular function
Evidence codes: IBA biological aspect of ancestor; IEA electronic annotation; ISS sequence or structural similarity; NAS non-traceable author statement

Genes annotated directly (5):
- CG6659 (uncharacterized protein): enables, IEA; ISS; IBA
- tw (twisted): enables, IEA
- Alg3: enables, IEA
- rt (rotated abdomen): enables, IEA
- Alg1 (ALG1, chitobiosyldiphosphodolichol beta-mannosyltransferase): enables, IEA; IBA

Genes annotated directly: enables, IBA (5):
PIG-M, Tmtc1, Tmtc2, Tmtc3, Tmtc4

Complexes and other annotated entities (1):
- Glycosylphosphatidylinositol-mannosyltransferase I complex: enables, NAS PMID:29484956

Further genes annotated to more specific terms (10):
- Alg11 (ALG11, alpha-1,2-mannosyltransferase)
- Alg12 (Alg12 alpha-1,6-mannosyltransferase)
- Alg2 (ALG2, alpha-1,3/1,6-mannosyltransferase)
- Alg9 (ALG9, alpha-1,2-mannosyltransferase)
- CG15914 (uncharacterized protein)
- Dpm1
- egh (egghead)
- PIG-B (Phosphatidylinositol glycan anchor biosynthesis class B)
- PIG-V (Phosphatidylinositol glycan anchor biosynthesis class V)
- PIG-Z (Phosphatidylinositol glycan anchor biosynthesis class Z)

GO term: mannosyltransferase activity
Catalysis of the transfer of a mannosyl group to an acceptor molecule, typically another carbohydrate or a lipid.
Identifier: GO:0000030
Parent terms: is a hexosyltransferase activity
Child terms with annotated genes: alpha-1,6-mannosyltransferase activity (3); alpha-1,2-mannosyltransferase activity (4); alpha-1,3-mannosyltransferase activity (2); dolichyl-phosphate-mannose-protein mannosyltransferase activity (6); GPI mannosyltransferase activity (4); dolichyl-phosphate beta-D-mannosyltransferase activity (1); tRNA-queuosine(34) beta-mannosyltransferase activity (1); beta-1,4-mannosyltransferase activity (2); alpha-1,4-mannosyltransferase activity (1); GlcNAc(2)-PP-Dol mannosyltransferase activity (6)
